# mesodermal cell migration

Organism: Mus musculus
Source: Gene Ontology annotations
Aspect: biological process
Evidence codes: IEA electronic annotation; IGI genetic interaction; IMP mutant phenotype

The orderly movement of mesodermal cells from one site to another.

Genes annotated directly (4):
- Nckap1 (NCK-associated protein 1): acts upstream of or within, IMP (occurs in embryo mesoderm; results in movement of mesodermal cell) PMID:16831833
- Fgf8 (fibroblast growth factor 8): acts upstream of or within, IMP (occurs in embryo mesoderm; results in movement of mesodermal cell) PMID:10421635
- Mesp2 (mesoderm posterior 2): acts upstream of or within, IGI with Dll1 (occurs in embryo mesoderm; results in movement of mesodermal cell) PMID:10887078 | involved in, IEA
- Mesp1 (mesoderm posterior 1): acts upstream of or within, IGI with Mesp2 (occurs in embryo mesoderm; results in movement of mesodermal cell) PMID:10393122 | involved in, IEA

Further genes annotated to more specific terms (3):
- Apela (apelin receptor early endogenous ligand)
- Epb41l5 (erythrocyte membrane protein band 4.1 like 5)
- T (brachyury, T-box transcription factor T)

Identifier: GO:0008078
Synonyms: mesoderm cell migration
Parent terms: is a ameboidal-type cell migration
Child terms with annotated genes: mesoderm migration involved in gastrulation (3)
